Organism: Homo sapiens
Source: Harmonizome dataset DisGeNET Gene-Disease Associations
Set type: disease
Association: gene-disease associations curated from genetic association studies
Measurement: genetic association by data aggregation from genome-wide association and other genetic association studies

Genes (59):
ACOT7, GALR1, CREB1, ESR1, FHL5, LEP, OXTR, ADIPOQ, VSX1, FADS1, NR3C1, CFP, AGO2, HNRNPK, TPO, GAL, ACTG1, ETV5, SLC6A4, COA6, COL2A1, TNF, LIAT1, BDNF, LMBR1,
TSPO, OPN1SW, ETV4, CCN6, SHH, KRT20, SERPINA3, PIP, TTC9B, COL10A1, CDX2, HPD, POMC, CRP, GALR2, GLI1, PER2, GRIA1, HSPA5, IFNG, HP1BP3, ATF7IP, ZEB1, SAGE1, MMP1,
PRL, COMT, POTEM, NR3C2, WNT1, IGF1, ACTBL2, ACTG2, FADS2

Set: Progressive Pseudorheumatoid Dysplasia
Link: https://www.disgenet.org/browser/0/1/0/C0432215
